# MP_ABNORMAL_CIRCULATING_SODIUM_LEVEL

Organism: Mus musculus
Source: MSigDB 2026.2.Mm, Mammalian Phenotype Ontology

any anomaly in the concentration in the blood of sodium, the most plentiful extracellular ion in the body and the principal determinant of extracellular fluid volume

Members (207):
Dipk1a, Fam185a, Actr8, Cd84, Ermp1, Kif1b, Trappc9, Irf8, Tenm4, Macir, Slc29a3, Nacad, Dcx, Ccdc18, Cldn17, A1cf, Fbxw18, Dlg4, Wdr62, Ajap1, Mrps25, Slco4c1, 4921509C19Rik, Ncald, Cyp11a1,
Evc, Ccdc57, Cdca5, Sval1, Mlx, Ydjc, Pnmt, Fam186b, Nfatc4, Trak1, Syn3, Htr7, Slc35f5, Brms1, Rxfp2, Slc8a3, Cers5, Ndufs1, Chek2, Snapin, Bbs7, Gad2, Lrba, Ceacam16, Masp1,
Myo7a, Resp18, Nfat5, Mmp13, Ppp1r26, Myl12b, Polr2h, Zbtb4, Slc4a4, Cbx6, Cyb5d1, Scel, Slc5a2, Bms1, Pcsk4, Cyrib, Slc24a5, Slco1b2, Unc80, Rab20, Mdk, Itga8, Wwox, Dnajb12, Usp15,
Nedd4l, Tex101, Aldh16a1, Zbtb32, Gys2, Cep295nl, Txnip, Avpr2, Espnl, Bbs10, Cdh23, Ube2m, Cldn19, Ndfip2, Trarg1, Cdh4, Elof1, Pigh, Slc38a10, Dpy30, Fbxo7, Ulk3, Elk4, H1f10, Tbc1d4,
Bbs4, Il24, Atrip, Ush1c, Cyp2c23, Rab40c, Dntt, Myo7b, Fam161a, Mocs2, Prep, Duoxa2, Nr3c2, Rnf10, Scnn1g, Chn1, Cast, C9, Dnajc14, Slc6a3, Dnaaf2, Gmnc, Kcnj1, Cltrn, Moxd1,
Exoc4, Kmt2d, Grin2d, Hsf2, Abcg8, Gar1, Sik3, Nmrk2, Vsig4, Rps6kl1, Wnk4, Dync1i2, Herc1, Wnk1, Camkmt, Hspa4l, Cybc1, Ghr, Fam120c, Slc12a1, Aadacl4, Tmprss15, Syce1l, Cyb5d2, Mybbp1a,
Tsc22d3, Rnf25, Zfp341, Fam53b, Trim9, Nfkb1, Hycc1, Smoc2, Cfap36, Rab5a, Svep1, Sesn3, Fdxacb1, Dhx30, Gimap6, Sdha, Fkbp9, Farsa, Gjd4, Lsm1, Prdm8, Anxa6, Coq6, Slc25a47, Slc1a1,
Pla2g4f, Cldn13, Timm22, Slc26a3, Prdm5, Sorbs2, Krt77, Ap4e1, Ifnl3, Itpr1, Cacna2d3, Dnaja1, Ndufa8, Dusp4, Kcne1, Bach1, Baz2a, Plet1, Cyb561d2, Scnn1b, Camsap3, Jam2, Entpd1, Tmem151b, Guca2b,
Art1, Sptssa, Asb5, Sox18, Bsnd, Htr1f, Carf

Exact source: MP:0001776
